Organism: Homo sapiens
Source: Enrichr library lncHUB lncRNA Co-Expression
Set type: genes whose expression correlates most with the named gene across public RNA-seq samples
Resource: https://amp.pharm.mssm.edu/lnchub/

Genes (100):
CCT8L2, OR4D9, LRTM3, OR6K6, OR10C1, CST8, C20orf173, OR10K2, OR6C75, DEFB118, OR52B2, OR4K2, STPG2, GALNTL5, EXD1, OR13C8, CATSPER4, OR6Y1, PROP1, GSTT4, KRTAP27-1, GOLGA6L2, TMEM225, SPATA3, OR51V1,
NLRP13, TERB1, OR2M7, PCDHB1, OR10G3, TEX50, GLT6D1, OR1N2, NFILZ, SMIM36, TAAR5, OR8B12, OR4C5, USP29, ANKRD30BL, GOLGA8F, OR5AC2, ASB18, GOLGA8G, SLC35G4, OR12D3, FAM221B, PRAMEF18, PRSS37, PRR23B,
SHOX, CBLL2, SLC36A3, SLC19A4P, OR8K1, OR6S1, OR6C65, OR10AG1, GOLGA6A, SLC35G3, GJD4, CYLC2, CRX, GOLGA6B, OR5W2, TEX54, GOLGA6C, GARIN3, OR2AT4, DKKL1, OR1A1, DEFB105A, MGAT4D, OR5AP2, KIR3DX1,
OR5A1, ZIM3, SAMD5, OR9Q1, OR10J5, TRIM75, OR10K1, CD160, ADAM30, OR2B3, TMPRSS12, OR2G3, OR1A2, SLC35G5, LYPD4, OR10W1, GOLGA6D, OR4D5, DEPDC4, DEFB116, SEC14L3, OR5C1, DAOA, OR4K5, IL23R

Set: LINC00550
